Organism: Homo sapiens
Source: Harmonizome dataset GAD Gene-Disease Associations
Set type: disease
Association: gene-disease associations curated from genetic association studies
Measurement: genetic association by data aggregation from genome-wide association and other genetic association studies

Genes (25):
- ADAMTS9 (ADAM metallopeptidase with thrombospondin type 1 motif 9)
- ALX4 (ALX homeobox 4)
- CAMK1D (calcium/calmodulin dependent protein kinase ID)
- CDC123 (cell division cycle 123)
- CDKAL1 (CDKAL1 threonylcarbamoyladenosine tRNA methylthiotransferase)
- CDKN2A (cyclin dependent kinase inhibitor 2A)
- CDKN2B (cyclin dependent kinase inhibitor 2B)
- EXT2 (exostosin glycosyltransferase 2)
- FTO (FTO alpha-ketoglutarate dependent dioxygenase)
- GCKR (glucokinase regulator)
- HHEX (hematopoietically expressed homeobox)
- HNF1B (HNF1 homeobox B)
- IGF2BP2 (insulin like growth factor 2 mRNA binding protein 2)
- JAZF1 (JAZF zinc finger 1)
- KCNJ11 (potassium inwardly rectifying channel subfamily J member 11)
- KCNQ1 (potassium voltage-gated channel subfamily Q member 1)
- LGR5 (leucine rich repeat containing G protein-coupled receptor 5)
- MTNR1B (melatonin receptor 1B)
- NOTCH2 (notch receptor 2)
- PPARG (peroxisome proliferator activated receptor gamma)
- SLC30A8 (solute carrier family 30 member 8)
- TCF7L2 (transcription factor 7 like 2)
- THADA (THADA armadillo repeat containing)
- TSPAN8 (tetraspanin 8)
- WFS1 (wolframin ER transmembrane glycoprotein)

Gene list: diabetes mellitus; hiv infections; [x]human immunodeficiency virus disease
disease cluster belonging to disease group unknown (Genetic Association Database)
